Gene list: TG(20:2n6/18:3(6Z,9Z,12Z)/20:2n6)
Species: Homo sapiens
Database: Harmonizome dataset HMDB Metabolites of Enzymes
Link: http://www.hmdb.ca/metabolites/HMDB53472
Set type: metabolite
Association: protein-metabolite associations by manual literature curation
Measurement: association by literature curation

Genes (34):
APOA1, APOA4, APOA5, APOB, APOC3, APOE, CD36, CEL, CES1, CETP, CPT1A, CPT1B, CPT2, DGAT1, DGAT2, LIPA, LIPC, LIPE, LIPF, LIPG, LPL, MGLL, MOGAT1, MOGAT2, MOGAT3,
MTTP, P4HB, PLB1, PNLIP, PNLIPRP1, PNLIPRP2, PNPLA3, PNPLA4, SLC27A1
